Organism: Homo sapiens
Source: Harmonizome dataset GDSC Cell Line Gene Expression Profiles
Set type: cell line
Association: gene-cell line associations by differential expression of gene across cell lines
Measurement: gene expression by microarray

High expression (292):
FECH, PDK1, STT3A, LMAN1, UBE2J1, ME2, PIGN, SSR3, SPCS3, VPS4B, DNAJC4, GPR63, ERN1, PRSS1, EIF2AK3, WDR7, MANEA, LAP3, HSD17B8, NARS1, ABCD2, ALG9, ADAM29, FRZB, ATP5F1A,
UTP3, PEX2, TXNL1, ZZEF1, UBE2E1, GAS2, MANF, SEL1L, BCL2, TMED10, SPCS2, MBD1, AMPD1, TXNDC5, BMP6, GMPPB, FHIT, PKP4, PGAM2, DCPS, EIF2AK2, PRSS2, SRPRA, FKBP11, TAF4B,
IER3IP1, PRSS3P2, JCHAIN, POLI, INPP4A, PDIA6, DNAJC3, PIK3CG, MTDH, PIGF, RPN1, OR1F1, ST3GAL6, ERP29, DNAJC1, RPL30, ELAC1, TENT5C, PAAF1, TMED9, COA4, SRSF8, MGAT2, CCPG1, ATP5IF1,
DDOST, ZNF37BP, CLN6, PRDX4, KCNK12, RPS13, TMED2, RPL36AL, AGA, CTNNA2, TRAM1, DPAGT1, ELOC, RPL17, MBD2, COMMD3, PPIB, ZBTB38, ARFGEF2, SSR4, MAN1A2, TPD52, KLHL4, RPS5, HSP90B1,
DECR1, ATP5MG, SPCS1, LGALS14, RNASEH1, CASP3, SLC35B1, TNFRSF17, DEPTOR, GJA10, RPLP2, RRS1, KCNS3, RPS25, BRAF, SMAD4, UBA5, TCEA1, UBIAD1, OPRK1, SERP1, FKBP2, PPP1R2, RIOX2, B4GALT3,
POLR2K, MEX3C, RPL4, NIPSNAP3B, SRPRB, ACAT1, MTERF4, GPRC5D, RPH3A, IFI35, CDR1, AZGP1, NUDT2, RUNX1T1, COX6C, MORC1, OR10J1, LIME1, PDIA4, COX5A, LY9, SEC61B, UGT2B17, FDX1, ZFAND1,
SNTB1, RRAGD, RPL7, PRDM1, SLC50A1, RAB33A, EEF1B2, BPI, LY96, PUS7L, IRF4, UGT2B15, IMPA1, CDH10, ATG4A, MST1, CCR2, SMAD2, OR7E47P, CLIC2, HMGN4, GAB1, SLAMF7, MAGEC3, NDUFV2,
RPLP1, CLCC1, MRM1, PRB4, IKZF5, SLC39A8, UQCRB, FGF13, RPL28, EAF2, ARHGEF12, CYTIP, IMP3, LINC00869, SLC6A9, USO1, ADAM22, CASP8, MYBPC2, CHRNB1, CCR10, RMDN1, LMAN2, CDK5RAP3, CELA2B,
TMEM70, CHEK1, SELENOF, SEC11A, XPOT, RTN3, ST6GALNAC4, PFDN5, EBAG9, POP5, CDX4, UBE2L6, ST8SIA4, SSR2, WASHC3, CLPS, PARM1, RPL8, ALG8, INHBE, HNRNPF, ARHGAP28, ATF6B, PDIA5, TOR3A,
PREB, LRRC8D, PRSS3, EXOSC5, TMEM39A, CREB3L2, HIRIP3, RPS8, MDFIC, FER, CADPS2, PIM2, GNAT2, TREML2, BCHE, ICAM4, LRRC14, PTDSS1, SLC4A1AP, TM9SF2, MAGEC1, TMT1A, IGKC, CDV3, TMCO1,
ACSM3, PMAIP1, HSPA13, PSMG2, RNF113A, SLC25A40, RBFOX1, DPH2, PLA2G2F, MEF2C, ADM2, RUNX2, DMXL1, ZNF557, NXPH4, BUD23, MMP16, ATP13A1, QTRT1, RPL15, MRPS28, COPE, IL6R, SEH1L, KCNA3,
UNC13B, CPEB3, IPO8, PDE6G, HMBS, CYB5R4, RPL10A, BANK1, FKBPL, CNBP, SETBP1, CD28, RUFY3, BCKDHB, EVI2A, EEF1D, PDIA3

Low expression (290):
KDM6A, ANKRD11, SRC, BCR, TPM4, CHST5, BCL2L1, LRP5, SOCS3, YWHAE, FAF1, SPRED2, PAFAH1B1, SRF, CDK16, PACSIN2, PLEKHA1, UBE2G1, LPGAT1, CD209, SNW1, CDH19, SLC25A1, POGLUT2, WWC2,
NXN, OLFM1, CELSR1, SOD3, NCS1, MAST2, TUBB6, SORBS3, SNN, TNS3, PIGZ, LASP1, RAB15, CLIP2, STAT5B, TULP4, NSD3, ABL1, PTK2, TUBB2A, CHMP1A, FCN1, CDK19, SEC16A, TNFRSF8,
TTLL4, PRRC2B, RNF216, PDLIM2, KPNA6, VPS37C, ATP6V1E1, MCF2L2, MTMR11, BRD3, B4GALT5, GNA12, B4GALT6, LRP4, PTPN3, ZMYM1, GGNBP2, ACTB, DUSP14, MIER2, ZDHHC7, N4BP1, WDR59, RAB5B, POLR2C,
SPATA6, STK17A, CHMP7, TNNT1, CLCA2, B4GALT1, ITGA5, KLHL27, ABCC1, SLC9A7, PRRG1, CDKN2C, HSDL2, STX6, RAC1, BCL3, PHF2, ZFHX3, EHHADH, CYB5R3, LAMB2, TAB2, SMAD6, CEBPD, CLEC1A,
SWAP70, EIF4G3, CACNA2D1, MAP4K4, MRAS, SLC75A1, NEFL, NBPF10, SYT17, GH1, RAB14, VEZF1, TPST2, PLXND1, HACD1, COL18A1, LDB3, AP1B1, CD9, ABR, APOC1, FRS3, H4C5, PYGB, VPS35,
ENAH, AFM, SF3B3, FLNB, MFHAS1, GTF2H5, PC, BST1, CX3CL1, SIGLEC15, PLXNA1, WBP2, OBSL1, YWHAZ, PTK7, IGF2R, RANBP10, PPM1F, RGS3, FBXW4P1, MRPS6, DOP1B, APOBEC3B, PTPN12, STAU1,
KLHL25, G6PD, KDM5B, CNTN1, SNTB2, LUZP1, PLAC4, MTCH1, TUBB3, SAA1, RAB11FIP1, PPP2R2A, BICD2, NPAS2, AFAP1, TNIP2, RFX2, BMPR1A, CDC34, ATP9A, LIMA1, PSMB1, SOX4, TMEM40, KLF3,
RBMS2, TTC23, MCTP2, TAGLN3, TXNL4B, DEK, SYNJ2, CTSV, UPB1, LRRC41, SASH1, WSB1, CIAPIN1, WSB2, QTMAN, ARL4D, BICC1, PPFIBP1, GALNT12, MAGI2, DOC2A, HK1, ENTR1, CCL8, HMGB1,
POMGNT1, GAPVD1, FEZF2, DYNC1LI2, CSNK1E, MAPKAPK2, DNAAF5, MMP15, ACVR1B, KIAA0232, SLC4A7, PRKAR1A, GALNT11, COL4A5, HSD17B3, DYSF, LYST, DNAJB1, SPTAN1, EGR1, GEMIN4, BBOX1, FGFR3, TAF13, ATP6V1B1,
SLC5A3, FGFBP1, TPM2, IL4R, TUBB4B, SNX10, SMURF2, FSCN1, PITPNB, CASKIN2, CNKSR1, UNC119, KCTD17, RGL2, ADD2, DIP, NEDD4, RABGAP1, MEX3D, ZC3H13, BRD7, TNPO1, CORO2A, SNAPC1, ZSWIM8,
IER2, YIPF1, ZMAT3, HPR, KIF3B, CCDC92, ATOSB, THOC5, GAN, GPC1, HGS, EPHA3, TCF7L2, SPP1, CRMP1, CSTB, SOX14, SOCS6, AMIGO2, DMXL2, MAML3, CACNG1, EP400, KIR2DS3, ABLIM3,
DLGAP4, BCL2L13, TOB2, DVL2, HMGA2, ESM1, MORF4L1, CYP39A1, CELA3A, SNX3, AHDC1, PSME3IP1, TBC1D13, LAMB1, DHDDS

Set: SK-MM-2
